Organism: Caenorhabditis elegans
Source: Alliance of Genome Resources disease annotations
Further genes annotated only to more specific terms: 1414
Evidence codes: IEA electronic annotation

Associated genes (273):
- aap-1: implicated via orthology, IEA based on PIK3R3 (Hsa)
- aat-1 (Large neutral amino acids transporter small subunit 1): marker via orthology, IEA based on SLC7A5 (Hsa), Slc7a5 (Rno)
- aat-2: marker via orthology, IEA based on SLC7A5 (Hsa), Slc7a5 (Rno)
- aat-3: marker via orthology, IEA based on SLC7A5 (Hsa), Slc7a5 (Rno)
- ads-1: implicated via orthology, IEA based on Agps (Rno)
- adsl-1: marker via orthology, IEA based on Adsl (Rno)
- age-1: implicated via orthology, IEA based on PIK3CA (Hsa)
- akir-1: implicated via orthology, IEA based on Akirin2 (Rno)
- akt-1 (Serine/threonine-protein kinase akt-1): implicated via orthology, IEA based on AKT2 (Hsa)
- akt-2 (Serine/threonine-protein kinase akt-2): implicated via orthology, IEA based on AKT2 (Hsa)
- arr-1: marker via orthology, IEA based on Arrb2 (Rno)
- arrd-6: marker via orthology, IEA based on Txnip (Rno)
- asp-4 (Aspartic protease 4): marker via orthology, IEA based on CTSD (Hsa)
- atgp-1: marker via orthology, IEA based on SLC3A2 (Hsa)
- atgp-2: marker via orthology, IEA based on SLC3A2 (Hsa)
- atl-1: implicated via orthology, IEA based on ATR (Hsa)
- atm-1: implicated via orthology, IEA based on Atm (Rno)
- bet-1: implicated via orthology, IEA based on BRD4 (Hsa)
- bir-1: marker via orthology, IEA based on BIRC5 (Hsa), Birc5 (Rno)
- bir-2: marker via orthology, IEA based on BIRC5 (Hsa), Birc5 (Rno)
- brc-1 (Breast cancer type 1 susceptibility protein homolog;RING-type E3 ubiquitin transferase BRCA1): implicated via orthology, IEA based on BRCA1 (Hsa) | marker via orthology, IEA based on Brca1 (Rno)
- C23G10.2: marker via orthology, IEA based on Rida (Rno)
- cah-5: marker via orthology, IEA based on Ca9 (Rno)
- cal-1: implicated via orthology, IEA based on CALML3 (Hsa)
- cal-3: implicated via orthology, IEA based on CALML3 (Hsa)
- cas-1: marker via orthology, IEA based on CAP1 (Hsa)
- cas-2: marker via orthology, IEA based on CAP1 (Hsa)
- cav-1: implicated via orthology, IEA based on CAV1 (Hsa)
- cav-2: implicated via orthology, IEA based on CAV1 (Hsa)
- cdc-25.1 (M-phase inducer phosphatase cdc-25.1): implicated via orthology, IEA based on CDC25A (Hsa)
- cdc-25.3 (M-phase inducer phosphatase cdc-25.3): implicated via orthology, IEA based on CDC25A (Hsa)
- cdc-25.4: implicated via orthology, IEA based on CDC25A (Hsa)
- cdh-8: implicated via orthology, IEA based on PCDH1 (Hsa)
- cdk-4: marker via orthology, IEA based on CDK4 (Hsa), Cdk4 (Rno)
- cec-1 (Chromo domain-containing protein cec-1): implicated via orthology, IEA based on CBX4 (Hsa)
- ced-3: marker via orthology, IEA based on CASP3 (Hsa); IEA based on Casp3 (Rno), Casp8 (Rno) | implicated via orthology, IEA based on CASP7 (Hsa), Casp3 (Rno), Casp7 (Rno)
- ced-9: marker via orthology, IEA based on BCL2 (Hsa) | implicated via orthology, IEA based on Bcl2 (Rno), Bcl2l1 (Rno)
- ceh-33: implicated via orthology, IEA based on SIX1 (Hsa)
- ceh-34 (Homeobox protein ceh-34): implicated via orthology, IEA based on SIX1 (Hsa)
- chaf-2: marker via orthology, IEA based on CHAF1B (Hsa)
- chk-1: marker via orthology, IEA based on CHEK1 (Hsa)
- cki-1 (Cyclin-dependent kinase inhibitor 1): marker via orthology, IEA based on Cdkn1b (Rno)
- cki-2: marker via orthology, IEA based on Cdkn1b (Rno), Cdkn1c (Rno); IEA based on CDKN1A (Hsa), Cdkn1b (Rno), Cdkn1c (Rno) | implicated via orthology, IEA based on Cdkn1b (Rno)
- cle-1: implicated via orthology, IEA based on Col18a1 (Rno)
- cnp-2: marker via orthology, IEA based on MUC1 (Hsa) | implicated via orthology, IEA based on MUC1 (Hsa)
- cpi-1: marker via orthology, IEA based on CST3 (Hsa)
- cpi-2: marker via orthology, IEA based on CST3 (Hsa)
- cpr-1: marker via orthology, IEA based on CTSB (Hsa)
- cpr-2: marker via orthology, IEA based on CTSB (Hsa)
- cpr-3: marker via orthology, IEA based on CTSB (Hsa)
- cpr-4: marker via orthology, IEA based on CTSB (Hsa)
- cpr-5: marker via orthology, IEA based on CTSB (Hsa)
- cpr-6: marker via orthology, IEA based on CTSB (Hsa)
- cpr-8: marker via orthology, IEA based on CTSB (Hsa)
- cpr-9 (Peptidase C1A papain C-terminal domain-containing protein): marker via orthology, IEA based on CTSB (Hsa)
- cri-2: marker via orthology, IEA based on TIMP1 (Hsa) | implicated via orthology, IEA based on TIMP2 (Hsa)
- csn-5: marker via orthology, IEA based on Cops5 (Rno)
- csp-3: marker via orthology, IEA based on Casp8 (Rno)
- cya-1: marker via orthology, IEA based on CCNA2 (Hsa)
- cyb-2.1: marker via orthology, IEA based on Ccnb1 (Rno)
- cyb-2.2: marker via orthology, IEA based on Ccnb1 (Rno)
- cyd-1: implicated via orthology, IEA based on CCND2 (Hsa) | marker via orthology, IEA based on CCND1 (Hsa), CCND2 (Hsa), Ccnd1 (Rno), Ccnd3 (Rno)
- cye-1 (G1/S-specific cyclin-E): marker via orthology, IEA based on CCNE1 (Hsa), Ccne1 (Rno)
- daf-1: implicated via orthology, IEA based on TGFBR1 (Hsa)
- daf-12: implicated via orthology, IEA based on VDR (Hsa)
- daf-2: marker via orthology, IEA based on IGF1R (Hsa); IEA based on Insr (Rno)
- daf-4: marker via orthology, IEA based on ACVR2A (Hsa) | implicated via orthology, IEA based on TGFBR2 (Hsa)
- dbl-1: marker via orthology, IEA based on BMP7 (Hsa) | implicated via orthology, IEA based on BMP6 (Hsa)
- ddr-2 (Discoidin domain-containing receptor tyrosine kinase B): implicated via orthology, IEA based on DDR1 (Hsa) | marker via orthology, IEA based on DDR1 (Hsa)
- dhfr-1: marker via orthology, IEA based on Dhfr (Rno)
- dhod-1: marker via orthology, IEA based on Dhodh (Rno)
- dpyd-1: implicated via orthology, IEA based on DPYD (Hsa)
- dtmk-1: marker via orthology, IEA based on Dtymk (Rno)
- efn-2: marker via orthology, IEA based on EFNB2 (Hsa)
- efn-3: marker via orthology, IEA based on EFNB2 (Hsa)
- efn-4: marker via orthology, IEA based on EFNB2 (Hsa)
- enol-1: marker via orthology, IEA based on Eno2 (Rno)
- ensh-1: marker via orthology, IEA based on Angpt1 (Rno)
- ercc-1: marker via orthology, IEA based on ERCC1 (Hsa)
- F11E6.8: marker via orthology, IEA based on MET (Hsa)
- F15E6.6 (Xanthine dehydrogenase): marker via orthology, IEA based on Xdh (Rno)
- F21G4.1: marker via orthology, IEA based on Slco1b2 (Rno)
- F32H5.1: marker via orthology, IEA based on CTSB (Hsa)
- F39H12.3 (RIIa domain-containing protein): marker via orthology, IEA based on SPA17 (Hsa)
- F40A3.3: marker via orthology, IEA based on PEBP1 (Hsa)
- F47E1.2: marker via orthology, IEA based on Slco1b2 (Rno)
- F47E1.4: marker via orthology, IEA based on Slco1b2 (Rno)
- F49B2.6: marker via orthology, IEA based on Lnpep (Rno)
- F56A4.4: marker via orthology, IEA based on Gstp1 (Rno)
- F59F5.3: marker via orthology, IEA based on CSF1R (Hsa), PDGFRB (Hsa) | implicated via orthology, IEA based on KIT (Hsa), PDGFRB (Hsa)
- frm-8: marker via orthology, IEA based on Frmpd1 (Rno)
- fshr-1: implicated via orthology, IEA based on Lhcgr (Rno)
- gad-3 (putative aldehyde oxidase gad-3): marker via orthology, IEA based on Xdh (Rno)
- gap-2: marker via orthology, IEA based on DAB2IP (Hsa)
- glp-1: marker via orthology, IEA based on Notch1 (Rno)
- gmps-1: implicated via orthology, IEA based on GMPS (Hsa)
- gna-1: implicated via orthology, IEA based on Gnpnat1 (Rno)
- gsk-3: implicated via orthology, IEA based on Gsk3b (Rno)
- gsnl-1: marker via orthology, IEA based on Gsn (Rno)
- gst-1: marker via orthology, IEA based on Gstp1 (Rno)
- gst-10: marker via orthology, IEA based on Gstp1 (Rno)
- gst-23: marker via orthology, IEA based on Gstp1 (Rno)
- gst-25 (Glutathione S-transferase): marker via orthology, IEA based on Gstp1 (Rno)
- gst-41: marker via orthology, IEA based on Gstp1 (Rno)
- hat-1: marker via orthology, IEA based on Hat1 (Rno)
- hif-1: implicated via orthology, IEA based on Hif1a (Rno)
- hlh-2: implicated via orthology, IEA based on TCF3 (Hsa)
- hmp-2: marker via orthology, IEA based on CTNNB1 (Hsa), JUP (Hsa)
- hpl-1: implicated via orthology, IEA based on CBX5 (Hsa)
- hpl-2: implicated via orthology, IEA based on CBX5 (Hsa)
- hsp-1 (Heat shock protein hsp-1): implicated via orthology, IEA based on Hspa8 (Rno)
- ifa-1: implicated via orthology, IEA based on Vim (Rno)
- ifa-3 (Intermediate filament protein ifa-3): implicated via orthology, IEA based on Vim (Rno)
- ifd-2: marker via orthology, IEA based on Krt7 (Rno)
- jmjd-3.2: marker via orthology, IEA based on KDM6A (Hsa)
- jnk-1: marker via orthology, IEA based on MAPK9 (Hsa)
- K03B8.6: marker via orthology, IEA based on MMP9 (Hsa); IEA based on MMP9 (Hsa), Mmp9 (Rno)
- K08B4.7: marker via orthology, IEA based on CST3 (Hsa)
- kin-3: marker via orthology, IEA based on Csnk2a1 (Rno)
- kin-32: implicated via orthology, IEA based on Ptk2 (Rno)
- kin-33: marker via orthology, IEA based on CHEK1 (Hsa)
- kin-34 (non-specific serine/threonine protein kinase): marker via orthology, IEA based on CHEK1 (Hsa)
- klp-7: marker via orthology, IEA based on KIF2C (Hsa)
- lad-2: implicated via orthology, IEA based on L1CAM (Hsa)
- laf-1: implicated via orthology, IEA based on DDX3X (Hsa)
- lam-2: implicated via orthology, IEA based on LAMC2 (Hsa)
- ldh-1: implicated via orthology, IEA based on Ldha (Rno)
- let-23: implicated via orthology, IEA based on EGFR (Hsa), ERBB2 (Hsa), ERBB3 (Hsa), ERBB4 (Hsa), Erbb2 (Rn | marker via orthology, IEA based on ERBB3 (Hsa); IEA based on ERBB3 (Hsa), ERBB4 (Hsa)
- let-268: implicated via orthology, IEA based on PLOD2 (Hsa)
- let-363: implicated via orthology, IEA based on Mtor (Rno)
- let-502: marker via orthology, IEA based on ROCK1 (Hsa)
- let-60: marker via orthology, IEA based on KRAS (Hsa); IEA based on Kras (Rno) | implicated via orthology, IEA based on KRAS (Hsa); IEA based on Hras (Rno), KRAS (Hsa), NRAS (Hsa)
- let-756: marker via orthology, IEA based on Fgf10 (Rno)
- let-805: marker via orthology, IEA based on FN1 (Hsa)
- let-92 (Serine/threonine-protein phosphatase 2A catalytic subunit): marker via orthology, IEA based on Ppp2ca (Rno)
- lin-12: implicated via orthology, IEA based on NOTCH4 (Hsa)
- lin-45: implicated via orthology, IEA based on BRAF (Hsa)
- lip-1 (Dual specificity protein phosphatase lip-1): marker via orthology, IEA based on DUSP1 (Hsa)
- lst-4: marker via orthology, IEA based on Snx9 (Rno)
- mek-2: marker via orthology, IEA based on Map2k1 (Rno)
- mes-2: marker via orthology, IEA based on EZH2 (Hsa)
- met-1: marker via orthology, IEA based on Setd2 (Rno)
- mkk-4: marker via orthology, IEA based on MAP2K4 (Hsa)
- mlh-1 (DNA mismatch repair protein S5 domain-containing protein): implicated via orthology, IEA based on MLH1 (Hsa)
- mlt-11: marker via orthology, IEA based on TFPI (Hsa)
- mop-25.1 (Mo25 family protein): implicated via orthology, IEA based on CAB39 (Hsa)
- mop-25.2: implicated via orthology, IEA based on CAB39 (Hsa)
- mpk-1: implicated via orthology, IEA based on Mapk1 (Rno), Mapk3 (Rno)
- msh-2: marker via orthology, IEA based on MSH2 (Hsa)
- msh-6: implicated via orthology, IEA based on MSH6 (Hsa)
- myo-1: implicated via orthology, IEA based on MYH8 (Hsa)
- myo-2 (Myosin-2): implicated via orthology, IEA based on MYH8 (Hsa)
- myo-5: implicated via orthology, IEA based on MYH8 (Hsa)
- ndk-1: marker via orthology, IEA based on NME1 (Hsa), NME2 (Hsa) | implicated via orthology, IEA based on Nme2 (Rno)
- nex-2: marker via orthology, IEA based on ANXA7 (Hsa)
- nex-3: implicated via orthology, IEA based on ANXA1 (Hsa)
- nhr-116 (Nuclear receptor): marker via orthology, IEA based on Rxra (Rno)
- nhr-129: marker via orthology, IEA based on Rxra (Rno)
- nhr-136: marker via orthology, IEA based on Rxra (Rno)
- nhr-141: marker via orthology, IEA based on Rxra (Rno)
- nhr-147: marker via orthology, IEA based on Rxra (Rno)
- nhr-148: marker via orthology, IEA based on Rxra (Rno)
- nhr-149: marker via orthology, IEA based on Rxra (Rno)
- nhr-152: marker via orthology, IEA based on Rxra (Rno)
- nhr-154: marker via orthology, IEA based on Rxra (Rno)
- nhr-168 (Nuclear Hormone Receptor family): marker via orthology, IEA based on Rxra (Rno)
- nhr-173: marker via orthology, IEA based on Rxra (Rno)
- nhr-206: marker via orthology, IEA based on Rxra (Rno)
- nhr-207: marker via orthology, IEA based on Rxra (Rno)
- nhr-208 (Nuclear Hormone Receptor family): marker via orthology, IEA based on Rxra (Rno)
- nhr-209: marker via orthology, IEA based on Rxra (Rno)
- nhr-221: marker via orthology, IEA based on Rxra (Rno)
- nhr-36: marker via orthology, IEA based on Rxra (Rno)
- nhr-48: implicated via orthology, IEA based on VDR (Hsa)
- nhr-60 (Nuclear hormone receptor family member nhr-60): marker via orthology, IEA based on Rxra (Rno)
- nhr-93: marker via orthology, IEA based on Rxra (Rno)
- odc-1: implicated via orthology, IEA based on AZIN1 (Hsa)
- orai-1: implicated via orthology, IEA based on ORAI1 (Hsa)
- pak-2: implicated via orthology, IEA based on PAK4 (Hsa)
- parp-1: implicated via orthology, IEA based on Parp1 (Rno)
- pat-2 (Integrin alpha pat-2): implicated via orthology, IEA based on ITGAV (Hsa)
- pat-3: marker via orthology, IEA based on Itgb3 (Rno) | implicated via orthology, IEA based on ITGB3 (Hsa)
- pat-4 (Integrin-linked protein kinase homolog pat-4): implicated via orthology, IEA based on ILK (Hsa)
- pcn-1 (Proliferating cell nuclear antigen): marker via orthology, IEA based on PCNA (Hsa); IEA based on PCNA (Hsa), Pcna (Rno)
- pgp-1: marker via orthology, IEA based on Abcb1b (Rno); IEA based on ABCB1 (Hsa)
- pgp-12 (P-GlycoProtein related): marker via orthology, IEA based on ABCB1 (Hsa); IEA based on Abcb1b (Rno) | implicated via orthology, IEA based on Abcb11 (Rno)
- pgp-14: marker via orthology, IEA based on Abcb1b (Rno); IEA based on ABCB1 (Hsa) | implicated via orthology, IEA based on Abcb11 (Rno)
- pgp-2: implicated via orthology, IEA based on Abcb11 (Rno) | marker via orthology, IEA based on ABCB1 (Hsa); IEA based on Abcb1b (Rno)
- pgp-3: implicated via orthology, IEA based on Abcb11 (Rno) | marker via orthology, IEA based on ABCB1 (Hsa); IEA based on Abcb1b (Rno)
- pgp-4: implicated via orthology, IEA based on Abcb11 (Rno) | marker via orthology, IEA based on Abcb1b (Rno); IEA based on ABCB1 (Hsa)
- pgp-5: marker via orthology, IEA based on ABCB1 (Hsa); IEA based on Abcb1b (Rno)
- pgp-6: marker via orthology, IEA based on Abcb1b (Rno); IEA based on ABCB1 (Hsa) | implicated via orthology, IEA based on Abcb11 (Rno)
- pgp-7: marker via orthology, IEA based on Abcb1b (Rno); IEA based on ABCB1 (Hsa) | implicated via orthology, IEA based on Abcb11 (Rno)
- pgp-8: marker via orthology, IEA based on ABCB1 (Hsa); IEA based on Abcb1b (Rno) | implicated via orthology, IEA based on Abcb11 (Rno)
- pgp-9 (P-GlycoProtein related): marker via orthology, IEA based on ABCB1 (Hsa); IEA based on Abcb1b (Rno)
- phb-1: marker via orthology, IEA based on Phb1 (Rno)
- pinn-1: marker via orthology, IEA based on Pin1 (Rno)
- pll-1: marker via orthology, IEA based on Plcl1 (Rno)
- pop-1: marker via orthology, IEA based on LEF1 (Hsa)
- ptc-1: marker via orthology, IEA based on PTCH1 (Hsa)
- ptc-3: marker via orthology, IEA based on PTCH1 (Hsa)
- pvf-1: marker via orthology, IEA based on PDGFB (Hsa), Pdgfa (Rno)
- pyr-1: marker via orthology, IEA based on Cad (Rno)
- qui-1: implicated via orthology, IEA based on Apaf1 (Rno)
- R09H10.3: marker via orthology, IEA based on TTR (Hsa)
- rad-51: marker via orthology, IEA based on Rad51 (Rno)
- rad-54.L: implicated via orthology, IEA based on RAD54L (Hsa)
- rga-5 (Rho-GAP domain-containing protein): marker via orthology, IEA based on Arhgap5 (Rno)
- rho-1: marker via orthology, IEA based on RHOA (Hsa), RHOC (Hsa); IEA based on RHOA (Hsa)
- rnp-2: marker via orthology, IEA based on SNRPB2 (Hsa)
- rnp-3: marker via orthology, IEA based on SNRPB2 (Hsa)
- rnr-1 (Ribonucleoside-diphosphate reductase large subunit): marker via orthology, IEA based on Rrm1 (Rno)
- rnt-1: marker via orthology, IEA based on Runx1 (Rno)
- rsp-1: marker via orthology, IEA based on SRSF5 (Hsa), SRSF6 (Hsa)
- rsp-2 (putative splicing factor, arginine/serine-rich 2): marker via orthology, IEA based on SRSF5 (Hsa), SRSF6 (Hsa)
- rsp-4: marker via orthology, IEA based on SRSF2 (Hsa)
- sek-1: implicated via orthology, IEA based on MAP2K3 (Hsa)
- sek-6: marker via orthology, IEA based on MAP2K4 (Hsa)
- ser-1: marker via orthology, IEA based on Htr2c (Rno)
- set-11: implicated via orthology, IEA based on EHMT2 (Hsa)
- set-16: implicated via orthology, IEA based on KMT2D (Hsa)
- shc-1: implicated via orthology, IEA based on Shc1 (Rno) | marker via orthology, IEA based on Shc1 (Rno)
- skn-1: marker via orthology, IEA based on Nfe2l2 (Rno)
- sknr-1: marker via orthology, IEA based on Nfe2l2 (Rno)
- sma-4: implicated via orthology, IEA based on SMAD4 (Hsa)
- sma-6: implicated via orthology, IEA based on TGFBR1 (Hsa)
- sox-2: marker via orthology, IEA based on Sox2 (Rno)
- src-1: marker via orthology, IEA based on SRC (Hsa)
- src-2: marker via orthology, IEA based on SRC (Hsa)
- srp-2: implicated via orthology, IEA based on AGT (Hsa), Agt (Rno)
- srp-6: implicated via orthology, IEA based on AGT (Hsa), Agt (Rno) | marker via orthology, IEA based on Serpina1 (Rno)
- srp-7: implicated via orthology, IEA based on AGT (Hsa), Agt (Rno), SERPINC1 (Hsa) | marker via orthology, IEA based on Serpina1 (Rno)
- srp-8: implicated via orthology, IEA based on AGT (Hsa), Agt (Rno), SERPINC1 (Hsa) | marker via orthology, IEA based on Serpina1 (Rno)
- ssu-1: marker via orthology, IEA based on Sult1e1 (Rno)
- sta-1: marker via orthology, IEA based on STAT5A (Hsa); IEA based on STAT3 (Hsa), Stat3 (Rno), Stat5a (Rno) | implicated via orthology, IEA based on STAT3 (Hsa)
- stim-1: implicated via orthology, IEA based on STIM1 (Hsa)
- tag-290: marker via orthology, IEA based on TFPI (Hsa)
- tig-2 (TGF-beta family profile domain-containing protein): marker via orthology, IEA based on BMP7 (Hsa)
- timp-1: implicated via orthology, IEA based on TIMP2 (Hsa)
- try-1: marker via orthology, IEA based on PRSS8 (Hsa)
- tsp-5: marker via orthology, IEA based on CD82 (Hsa)
- tsp-8: marker via orthology, IEA based on CD82 (Hsa)
- txt-2: marker via orthology, IEA based on CHEK1 (Hsa)
- tyms-1: implicated via orthology, IEA based on Tyms (Rno); IEA based on TYMS (Hsa)
- tyr-1: marker via orthology, IEA based on TYR (Hsa)
- tyr-2 (ShKT domain-containing protein): marker via orthology, IEA based on TYR (Hsa)
- tyr-3: marker via orthology, IEA based on TYR (Hsa)
- tyr-5: marker via orthology, IEA based on TYR (Hsa)
- ubc-9: implicated via orthology, IEA based on UBE2I (Hsa)
- unc-54: implicated via orthology, IEA based on MYH8 (Hsa)
- utx-1: marker via orthology, IEA based on KDM6A (Hsa)
- vab-2: marker via orthology, IEA based on EFNB2 (Hsa)
- vbh-1: implicated via orthology, IEA based on DDX3X (Hsa)
- ver-1: implicated via orthology, IEA based on KDR (Hsa), Kdr (Rno), Kit (Rno) | marker via orthology, IEA based on KDR (Hsa), PDGFRA (Hsa)
- ver-3: marker via orthology, IEA based on KDR (Hsa) | implicated via orthology, IEA based on KDR (Hsa), Kdr (Rno), Kit (Rno)
- ver-4: implicated via orthology, IEA based on KDR (Hsa), Kdr (Rno), Kit (Rno) | marker via orthology, IEA based on KDR (Hsa)
- W01A11.1: marker via orthology, IEA based on Ephx1 (Rno)
- W01A8.8: marker via orthology, IEA based on Stc2 (Rno)
- W07B8.4: marker via orthology, IEA based on CTSB (Hsa)
- xdh-1: marker via orthology, IEA based on Xdh (Rno)
- xpd-1 (General transcription and DNA repair factor IIH helicase subunit XPD): marker via orthology, IEA based on ERCC2 (Hsa)
- Y32F6B.1: marker via orthology, IEA based on Slco1b2 (Rno)
- Y43D4A.6: marker via orthology, IEA based on CHEK1 (Hsa)
- Y45G12C.3: marker via orthology, IEA based on Gstp1 (Rno)
- Y46B2A.3: marker via orthology, IEA based on MUC1 (Hsa) | implicated via orthology, IEA based on MUC1 (Hsa)
- Y55F3BR.2: marker via orthology, IEA based on TFPI (Hsa)
- zfh-2: implicated via orthology, IEA based on ZFHX3 (Hsa)
- ZK697.8: marker via orthology, IEA based on TTR (Hsa)
- zmp-2: marker via orthology, IEA based on Mmp9 (Rno)
- zmp-3: marker via orthology, IEA based on Mmp9 (Rno)
- zmp-5: implicated via orthology, IEA based on MMP1 (Hsa), Mmp3 (Rno) | marker via orthology, IEA based on MMP2 (Hsa); IEA based on MMP13 (Hsa), MMP2 (Hsa), Mmp2 (Rno), Mmp3 (Rno)
- zmp-6: implicated via orthology, IEA based on Mmp3 (Rno) | marker via orthology, IEA based on MMP13 (Hsa), Mmp3 (Rno)
- ztf-16: implicated via orthology, IEA based on IKZF1 (Hsa)

Disease: disease of cellular proliferation
A disease that is characterized by abnormally rapid cell division.
Identifier: DOID:14566
Synonyms: cell process disease; malignancies; malignancy; neoplasia; neoplasias; neoplasm
Parent terms: is a disease
Child terms with annotated genes: pre-malignant neoplasm (158); benign neoplasm (528); X-linked immunodeficiency with magnesium defect, Epstein-Barr virus infection, and neoplasia (1); cancer (1608); Multiple Primary Neoplasms (11); Tumor Predisposition Syndrome (5); Neoplasms by Histologic Type (1245); Neoplasms by Site (1473); Hereditary Neoplastic Syndromes (127); Neoplastic Pregnancy Complications (9); Paraneoplastic Syndromes (16); Cysts (54)
